# tRNA dimethylallyltransferase activity

Organism: Arabidopsis thaliana
Source: Gene Ontology annotations
Aspect: molecular function
Evidence codes: IBA biological aspect of ancestor; IEA electronic annotation

Catalysis of the reaction: adenosine(37) in tRNA + dimethylallyl diphosphate = N(6)-dimethylallyladenosine(37) in tRNA + diphosphate.

Genes annotated directly: enables, IBA (5):
IPT1 IPT3 IPT6 IPT7 IPT8

Genes annotated directly: enables, IEA; IBA (4):
IPT2, IPT4, IPT5, IPT9

Identifier: GO:0052381
Synonyms: dimethylallyl-diphosphate:tRNA dimethylallyltransferase activity; tRNA N6-adenosine-37 dimethylallyltransferase activity
Parent terms: is a transferase activity, transferring alkyl or aryl (other than methyl) groups; is a catalytic activity, acting on a tRNA
